Organism: Homo sapiens
Source: DisGeNET, all sources
Class: Disease or Syndrome

Score below 0.1, mostly text-mined (30):
- S100B (S100 calcium binding protein B)
- AGRP (agouti related neuropeptide)
- XIAP (X-linked inhibitor of apoptosis)
- BCL2L1 (BCL2 like 1)
- CASP1 (caspase 1)
- CD4 (CD4 molecule)
- CD28 (CD28 molecule)
- CCR5 (C-C motif chemokine receptor 5)
- FUT2 (fucosyltransferase 2 (H blood group))
- GALT (galactose-1-phosphate uridylyltransferase)
- GEM (GTP binding protein overexpressed in skeletal muscle)
- HLA-B (major histocompatibility complex, class I, B)
- HMOX1 (heme oxygenase 1)
- ITIH4 (inter-alpha-trypsin inhibitor heavy chain 4)
- KIR3DL1 (killer cell immunoglobulin like receptor, three Ig domains and long cytoplasmic tail 1)
- PRKCA (protein kinase C alpha)
- PRKCB (protein kinase C beta)
- MAPK1 (mitogen-activated protein kinase 1)
- MAPK8 (mitogen-activated protein kinase 8)
- MAPK11 (mitogen-activated protein kinase 11)
- CCL5 (C-C motif chemokine ligand 5)
- TRBV20OR9-2 (T cell receptor beta variable 20/OR9-2 (non-functional))
- TP53 (tumor protein p53)
- CFLAR (CASP8 and FADD like apoptosis regulator)
- BCL10 (BCL10 immune signaling adaptor)
- ARTN (artemin)
- PDPN (podoplanin)
- CXCR6 (C-X-C motif chemokine receptor 6)
- PRRT2 (proline rich transmembrane protein 2)
- H3P29 (H3 histone pseudogene 29)

Disease: Human immunodeficiency virus II infection
UMLS: C0276501
